Organism: Homo sapiens
Source: Harmonizome dataset HMDB Metabolites of Enzymes
Set type: metabolite
Association: protein-metabolite associations by manual literature curation
Measurement: association by literature curation

Genes (34):
APOA1, APOA4, APOA5, APOB, APOC3, APOE, CD36, CEL, CES1, CETP, CPT1A, CPT1B, CPT2, DGAT1, DGAT2, LIPA, LIPC, LIPE, LIPF, LIPG, LPL, MGLL, MOGAT1, MOGAT2, MOGAT3,
MTTP, P4HB, PLB1, PNLIP, PNLIPRP1, PNLIPRP2, PNPLA3, PNPLA4, SLC27A1

Set: TG(20:4(5Z,8Z,11Z,14Z)/22:5(7Z,10Z,13Z,16Z,19Z)/20:4(8Z,11Z,14Z,17Z))
Link: http://www.hmdb.ca/metabolites/HMDB54315
